# Oral Dyskinesia

Organism: Homo sapiens
Source: DisGeNET, all sources
Class: Disease or Syndrome

Score 0.3 or more (6):
CP DRD2 HTR2A OPRM1 PDYN PPP1R1B

Score below 0.1, mostly text-mined (1):
- PENK (proenkephalin)

UMLS: C0454606
